Organism: Homo sapiens
Source: Harmonizome dataset GO Molecular Function Annotations 2015
Set type: molecular function

Genes (41):
- ASH1L (ASH1 like histone lysine methyltransferase)
- ASH2L (ASH2 like, histone lysine methyltransferase complex subunit)
- CXXC1 (CXXC finger protein 1)
- DOT1L (DOT1 like histone lysine methyltransferase)
- EHMT1 (euchromatic histone lysine methyltransferase 1)
- EHMT2 (euchromatic histone lysine methyltransferase 2)
- EZH1 (enhancer of zeste 1 polycomb repressive complex 2 subunit)
- EZH2 (enhancer of zeste 2 polycomb repressive complex 2 subunit)
- KMT2A (lysine methyltransferase 2A)
- KMT2B (lysine methyltransferase 2B)
- KMT2C (lysine methyltransferase 2C)
- KMT2D (lysine methyltransferase 2D)
- KMT2E (lysine methyltransferase 2E (inactive))
- KMT5A (lysine methyltransferase 5A)
- KMT5B (lysine methyltransferase 5B)
- KMT5C (lysine methyltransferase 5C)
- MEN1 (menin 1)
- NSD1 (nuclear receptor binding SET domain protein 1)
- NSD2 (nuclear receptor binding SET domain protein 2)
- NSD3 (nuclear receptor binding SET domain protein 3)
- PRDM2 (PR/SET domain 2)
- PRDM6 (PR/SET domain 6)
- PRDM7 (PR/SET domain 7)
- PRDM8 (PR/SET domain 8)
- PRDM9 (PR/SET domain 9)
- RBBP5 (RB binding protein 5, histone lysine methyltransferase complex subunit)
- SETD1A (SET domain containing 1A, histone lysine methyltransferase)
- SETD1B (SET domain containing 1B, histone lysine methyltransferase)
- SETD2 (SET domain containing 2, histone lysine methyltransferase)
- SETD3 (SET domain containing 3, actin N3(tau)-histidine methyltransferase)
- SETD7 (SET domain containing 7, histone lysine methyltransferase)
- SETDB1 (SET domain bifurcated histone lysine methyltransferase 1)
- SETDB2 (SET domain bifurcated histone lysine methyltransferase 2)
- SETMAR (SET and mariner transposase domain methyltransferase)
- SMYD1 (SET and MYND domain containing 1)
- SMYD2 (SET and MYND domain containing 2)
- SMYD3 (SET and MYND domain containing 3)
- SUV39H1 (SUV39H1 histone lysine methyltransferase)
- SUV39H2 (SUV39H2 histone lysine methyltransferase)
- WDR5 (WD repeat domain 5)
- WDR82 (WD repeat domain 82)

Gene set: histone-lysine n-methyltransferase activity
Catalysis of the reaction: S-adenosyl-L-methionine + histone L-lysine = S-adenosyl-L-homocysteine + histone N6-methyl-L-lysine. The methylation of peptidyl-lysine in histones forms N6-methyl-L-lysine, N6,N6-dimethyl-L-lysine and N6,N6,N6-trimethyl-L-lysine derivatives. (Gene Ontology, GO_0018024)
Link: http://amigo.geneontology.org/amigo/term/GO:0018024
